# enoyl-CoA hydratase activity

Organism: Homo sapiens
Source: Gene Ontology annotations
Aspect: molecular function
Evidence codes: EXP inferred from experiment; IBA biological aspect of ancestor; IDA direct assay; IEA electronic annotation; ISS sequence or structural similarity; NAS non-traceable author statement; TAS traceable author statement

Catalysis of the reaction: a 3-hydroxy-fatty acyl-CoA = a enoyl-CoA + H2O. This reaction usually occurs in the reverse direction, leading to the reduction of the double bound of enoyl-CoA in position 2 or 3. Specific reactions catalyzed include: a 4-saturated-(3S)-3-hydroxyacyl-CoA = a (3E)-enoyl-CoA + H2O and a (3S)-3-hydroxyacyl-CoA = a (2E)-enoyl-CoA + H2O.

Genes annotated directly (8):
- AUH (AU RNA binding methylglutaconyl-CoA hydratase): enables, IDA PMID:7892223; IBA; IEA
- ECHDC2 (enoyl-CoA hydratase domain containing 2): enables, IBA; IEA
- ECHDC3 (enoyl-CoA hydratase domain containing 3): enables, ISS
- ECHS1 (enoyl-CoA hydratase, short chain 1): enables, EXP PMID:26251176; IDA PMID:26251176; TAS PMID:9073515; TAS; 1 more
- EHHADH (enoyl-CoA hydratase and 3-hydroxyacyl CoA dehydrogenase): enables, IDA PMID:15060085; NAS PMID:8188243; IEA; ISS
- HADHA (hydroxyacyl-CoA dehydrogenase trifunctional multienzyme complex subunit alpha): enables, EXP PMID:1550553; TAS PMID:8135828; IEA; IBA
- HADHB (hydroxyacyl-CoA dehydrogenase trifunctional multienzyme complex subunit beta): enables, TAS PMID:1550553
- HSD17B4 (hydroxysteroid 17-beta dehydrogenase 4): enables, IDA PMID:10706581; IDA PMID:15060085; IDA PMID:9482850

Further genes annotated to more specific terms (6):
- CDYL (chromodomain Y like)
- HACD1 (3-hydroxyacyl-CoA dehydratase 1)
- HACD2 (3-hydroxyacyl-CoA dehydratase 2)
- HACD3 (3-hydroxyacyl-CoA dehydratase 3)
- HACD4 (3-hydroxyacyl-CoA dehydratase 4)
- HTD2 (hydroxyacyl-thioester dehydratase type 2)

Identifier: GO:0004300
Synonyms: 3-hydroxy-fatty acyl-CoA dehydratase; 3-hydroxyacyl-CoA dehydratase; short-chain enoyl-CoA hydratase activity
Parent terms: is a hydro-lyase activity
Child terms with annotated genes: 3-hydroxyacyl-CoA dehydratase activity (10); 3-hydroxypropionyl-CoA dehydratase activity (1)
